Organism: Sus scrofa
Source: Gene Ontology annotations
Aspect: molecular function
Evidence codes: IBA biological aspect of ancestor; IEA electronic annotation; ISS sequence or structural similarity

Genes annotated directly (2):
- AMBP (alpha-1-microglobulin/bikunin precursor): enables, ISS
- PRXL2A (peroxiredoxin like 2A): enables, IBA; IEA

Genes annotated directly: enables, IEA (13):
APOA4, APOE, APOM, CAT, CYGB, FABP1, PRDX2, PRDX3, PRDX4, PRDX6, SELENOS, TP53INP1, UBIAD1

Further genes annotated to more specific terms (47):
A0A287ASH7, A0A8W4F7Q6, A0A8W4FJQ9, ALOX5AP, CLIC1, CLIC2, CP, CPHL1, DUOX1, DUOX2, EPX, GPX1, GPX2, GPX3, GPX4, GPX5, GPX6, GPX7, GPX8, GSR, GSTA1, GSTK1, GSTO1, GSTO2, LPO,
LTC4S, MB, MGST1, MGST2, MPO, NXN, PRDX1, PRDX5, PTGS1, PTGS2, PXDN, SELENOT, SESN2, SOD1, SOD2, SOD3, SRXN1, TPO, TXNRD1, TXNRD2, TXNRD3, UPK3BL2

GO term: antioxidant activity
Inhibition of the reactions brought about by dioxygen (O2) or peroxides. Usually the antioxidant is effective because it can itself be more easily oxidized than the substance protected. The term is often applied to components that can trap free radicals, thereby breaking the chain reaction that normally leads to extensive biological damage.
Identifier: GO:0016209
Parent terms: is a molecular_function
Child terms with annotated genes: glutathione-disulfide reductase (NADPH) activity (3); peroxidase activity (39); superoxide dismutase activity (4); thioredoxin-disulfide reductase (NADPH) activity (5); sulfiredoxin activity (2); glutathione dehydrogenase (ascorbate) activity (4)
